Relations of Homo sapiens MESD in curated interaction databases, through Pathway Commons

MESD interacts with ABCG8 (IntAct/BioGRID) [PMID 32296183]; ABITRAM (IntAct/BioGRID) [PMID 32296183]; ACBD7 (IntAct/BioGRID) [PMID 32296183]; ADAL (IntAct/BioGRID) [PMID 32296183]; AKAP1 (BioGRID) [PMID 34079125]; AKIRIN2 (IntAct/BioGRID) [PMID 32296183]; AKNAD1 (IntAct/BioGRID) [PMID 32296183]; AKT1 (IntAct/BioGRID) [PMID 32296183]; ANKRD49 (BioGRID) [PMID 33961781]; APP (BioGRID) [PMID 21832049]; ARB2A (IntAct/BioGRID) [PMID 32296183]; ARSA (IntAct/BioGRID) [PMID 26186194, 28514442, 33961781]; ARSG (IntAct/BioGRID) [PMID 28514442, 33961781]; ARSK (BioGRID) [PMID 33961781]; ASH1L (IntAct/BioGRID) [PMID 30021884]; ASH2L (IntAct/BioGRID) [PMID 32296183]; ATP6V1E1 (IntAct/BioGRID) [PMID 21900206]; ATP6V1E2 (IntAct/BioGRID) [PMID 32296183]; AXL (IntAct/BioGRID) [PMID 35384245]; BAG6 (IntAct) [PMID 32814053]; BBS1 (BioGRID) [PMID 33961781]; BCAR1 (BioGRID) [PMID 33001583]; BORCS8 (IntAct/BioGRID) [PMID 32296183]; BRD4 (IntAct/BioGRID) [PMID 21900206]; C17orf75 (IntAct/BioGRID) [PMID 32296183].
MESD interacts with C8A (BioGRID) [PMID 33961781]; CALR3 (BioGRID) [PMID 34079125]; CALU (BioGRID) [PMID 34079125]; CCT8 (BioGRID) [PMID 26344197]; CDR2L (IntAct/BioGRID) [PMID 32296183]; CENATAC (IntAct/BioGRID) [PMID 32296183]; CENPH (IntAct/BioGRID) [PMID 32296183]; CHCHD1 (IntAct/BioGRID) [PMID 32296183]; CLEC12A (IntAct/BioGRID) [PMID 26186194, 28514442, 33961781]; CLP1 (IntAct/BioGRID) [PMID 32296183]; CNOT9 (IntAct/BioGRID) [PMID 32296183]; COL10A1 (IntAct/BioGRID) [PMID 32296183]; COL1A2 (IntAct/BioGRID) [PMID 32296183]; COX14 (IntAct/BioGRID) [PMID 32296183]; COX4I1 (IntAct/BioGRID) [PMID 29568061]; COX5A (IntAct/BioGRID) [PMID 32296183]; CPEB1 (BioGRID) [PMID 33961781]; CTSB (BioGRID) [PMID 34709727]; CTSS (BioGRID) [PMID 34709727]; CUTC (IntAct/BioGRID) [PMID 32296183]; CYP4F11 (IntAct/BioGRID) [PMID 32296183]; DDX6 (IntAct/BioGRID) [PMID 32296183]; DNASE1L1 (BioGRID) [PMID 33961781]; DPP4 (BioGRID) [PMID 34709727]; EIF4H (BioGRID) [PMID 26344197].
MESD interacts with ENKD1 (IntAct/BioGRID) [PMID 32296183]; EPHA10 (IntAct/BioGRID) [PMID 35384245]; FAM13C (IntAct/BioGRID) [PMID 32296183]; FARS2 (IntAct/BioGRID) [PMID 32296183]; FCER1A (IntAct/BioGRID) [PMID 32296183]; FCGRT (BioGRID) [PMID 33961781]; GALNS (BioGRID) [PMID 33961781]; GEM (IntAct/BioGRID) [PMID 32296183]; GOLGA7 (IntAct/BioGRID) [PMID 32296183]; GPKOW (IntAct/BioGRID) [PMID 32296183]; GTF2E2 (IntAct/BioGRID) [PMID 28514442, 33961781]; GTPBP3 (IntAct/BioGRID) [PMID 32296183]; H1-10 (IntAct/BioGRID) [PMID 30021884]; H2AB2 (IntAct/BioGRID) [PMID 32296183]; H2AB3 (IntAct/BioGRID) [PMID 32296183]; H2BC21 (IntAct/BioGRID) [PMID 30021884]; HOGA1 (IntAct/BioGRID) [PMID 30021884]; HSBP1L1 (IntAct/BioGRID) [PMID 32296183]; IDS (IntAct/BioGRID) [PMID 26186194, 28514442, 33961781]; IGF1 (IntAct/BioGRID) [PMID 32296183]; ITGAD (BioGRID) [PMID 33961781]; KLF11 (IntAct) [PMID 32814053]; KPNB1 (IntAct/BioGRID) [PMID 21900206]; LCE1A (IntAct/BioGRID) [PMID 32296183]; LRP5 (HPRD) [PMID 12581525].
MESD interacts with LRRC59 (BioGRID) [PMID 34079125]; LY6G5C (BioGRID) [PMID 33961781]; LY96 (IntAct/BioGRID) [PMID 32296183]; MAGEB4 (IntAct/BioGRID) [PMID 32296183]; MAP1LC3B (IntAct/BioGRID) [PMID 32296183]; MAPT (IntAct) [PMID 35063084]; MCM9 (IntAct/BioGRID) [PMID 32296183]; MED17 (BioGRID) [PMID 33961781]; MED4 (IntAct/BioGRID) [PMID 25281560]; MEF2B (BioGRID) [PMID 32296183]; MELTF (IntAct/BioGRID) [PMID 32296183]; MILR1 (BioGRID) [PMID 33961781]; MKNK2 (IntAct/BioGRID) [PMID 32296183]; MRM1 (IntAct/BioGRID) [PMID 32296183]; MTNR1A (IntAct/BioGRID) [PMID 26514267]; NCL (IntAct/BioGRID) [PMID 30021884]; NRDE2 (IntAct/BioGRID) [PMID 32296183]; PDIA4 (BioGRID) [PMID 34079125]; PDIA6 (BioGRID) [PMID 26344197]; PGAP2 (BioGRID) [PMID 33961781]; PHKA2 (BioGRID) [PMID 33961781]; PMF1 (IntAct/BioGRID) [PMID 32296183]; PPCS (BioGRID) [PMID 35831314]; PSMA5 (IntAct/BioGRID) [PMID 21900206]; QARS1 (IntAct/BioGRID) [PMID 32296183].
MESD interacts with RAPGEF2 (IntAct/BioGRID) [PMID 26496610]; RCOR3 (IntAct/BioGRID) [PMID 32296183]; RFC3 (IntAct/BioGRID) [PMID 21900206]; RIGI (BioGRID) [PMID 32513696]; RNF26 (BioGRID) [PMID 33961781]; ROS1 (IntAct/BioGRID) [PMID 35384245]; RPS6KA4 (BioGRID) [PMID 26344197]; SARS1 (BioGRID) [PMID 26344197]; SEC61B (BioGRID) [PMID 34079125]; SIK1 (BioGRID) [PMID 32296183]; SMARCB1 (IntAct/BioGRID) [PMID 32296183]; SMARCC1 (BioGRID) [PMID 26344197]; SMARCC2 (BioGRID) [PMID 26344197]; SNX5 (IntAct/BioGRID) [PMID 21900206]; SNX7 (BioGRID) [PMID 21900206]; SYNE1 (BioGRID) [PMID 30021884]; SYNE2 (IntAct/BioGRID) [PMID 30021884]; SYNE3 (BioGRID) [PMID 34079125]; TCTN1 (IntAct/BioGRID) [PMID 26638075]; TEKTL1 (IntAct/BioGRID) [PMID 32296183]; TENT5A (BIND) [PMID 15231748]; TEX12 (IntAct/BioGRID) [PMID 32296183]; TEX48 (IntAct/BioGRID) [PMID 32296183]; TGOLN2 (BioGRID) [PMID 35696571]; TMEM106B (BioGRID) [PMID 33545068].
MESD interacts with TMPO (BioGRID) [PMID 26344197]; TPM2 (IntAct/BioGRID) [PMID 32296183]; TREX2 (IntAct/BioGRID) [PMID 32296183]; TRHDE (IntAct/BioGRID) [PMID 28514442, 33961781]; TRIM67 (BioGRID) [PMID 36215168]; TRMT2A (IntAct/BioGRID) [PMID 32296183]; TTC21A (IntAct/BioGRID) [PMID 32296183]; TTC23 (IntAct/BioGRID) [PMID 32296183]; TYMP (IntAct/BioGRID) [PMID 32296183]; UBE2O (BioGRID) [PMID 36273042]; UBQLN1 (IntAct/BioGRID) [PMID 32296183]; VAPA (BioGRID) [PMID 34079125]; WDFY2 (IntAct/BioGRID) [PMID 26186194, 28514442, 33961781]; ZBTB2 (BioGRID) [PMID 33961781]; ZNF493 (IntAct/BioGRID) [PMID 32296183]; ZNF827 (IntAct/BioGRID) [PMID 32296183]; ZNF844 (IntAct/BioGRID) [PMID 32296183]; ZRANB1 (BioGRID) [PMID 35944360].